Organism: Homo sapiens
Source: ChEA3, Enrichr query co-occurrence library
Content: the 300 genes that most often appear with the factor in gene lists submitted for enrichment analysis

Co-occurring genes (297):
PTGS2, CXCL10, MELTF, ATF3, HHAT, TNFRSF9, ETV3, LOXL2, EGR1, IL1B, BHLHE40, IL6, CACNA1A, DUSP29, NR4A3, DDR2, DUSP5, CXCL8, MSC, SLC7A11, RGS16, IRAK2, CD82, SLAMF7, BIRC3,
EGR2, CD83, CCL20, IL1A, MCOLN2, CCL2, ISG20, SLCO4A1, FMO4, PCDHGA5, IER3, CSF1, ZC3H12A, ABTB2, CXCL1, DLEC1, INHBA, EBI3, RGS18, G0S2, TNFAIP6, HOOK1, IL1RN, LPAR1, ICAM1,
IL7R, SPSB1, TINAGL1, EBF1, TNFAIP2, C1QTNF1, ADORA2A, SOCS3, EREG, OSER1, CNTN1, HOOK2, NRG1, EGR3, SERPINE1, PTGIR, CXCL2, CCR7, EDN1, CXCR4, DDIT4, LIF, GFPT2, TNFAIP8, IFI44L,
BATF3, TNFAIP3, PTGER4, FGFR1, DPYSL2, LAMB3, FOSB, DUSP12, PTP4A3, ECE1, ABL2, PDE4B, SLC6A2, NFKB2, BCL3, SERPINB2, PFKFB3, TRAF1, TRPM2, GJB2, ABCB1, ANGPTL4, CYP1B1, DUSP10, NRIP3,
MMP25, CCL3, NFKBIA, CEMIP, JAG1, RGS2, NAMPT, TAMALIN, SMIM29, SRC, NIBAN1, CFLAR, CHI3L1, SDC4, PXDN, CMPK2, CDKN1A, PLPPR3, PMEPA1, EHD1, SERPINB8, ATP2B4, CXCL3, ADM, SLC35F3,
CSRNP1, ITGB8, MYOF, TMEM132A, LAPTM5, IL1R1, PRKCSH, HIVEP3, RNF19B, RUNX3, PKN1, SLC7A5, PCDHB16, LCOR, NAV1, PTX3, ISG15, RET, HES4, ARHGAP42, ITM2C, TNIP1, TNFRSF1B, TNS1, CACNA1E,
IL10, KYNU, THBS1, TRAF3, KCNH4, BCL11A, SOD2, MAP3K8, IFIT3, CD44, TMCC2, ABCA1, KLF4, CPAMD8, PRDM1, NLRP3, SSTR2, LRFN5, VCAN, KCNMA1, SPATA13, MAFF, GPR84, GDF15, CD40,
GFI1, NELL2, NR4A2, GBP5, KCNQ4, MET, LDLR, MYO10, ITGA6, ABCA4, S100A10, VSIG2, IDO1, SGK1, RSAD2, RNF144B, C3, IFI44, RASGEF1B, FSCN1, ICAM5, LGALS12, AURKB, HS3ST3B1, TNF,
KANK1, CD55, KMO, NR4A1, BTG2, LMNA, OAS2, TFPI2, RELB, CADM1, TBX2, CTDSP2, NCF2, CITED4, ERRFI1, BHLHE41, HAPLN3, RORA, MMP7, SH3PXD2B, NRCAM, KLF5, PPP1R15A, KIF26B, GBP2,
RIPK2, FLT1, LRRC32, DUSP4, CDH23, CCL4, FADS1, BAALC, IFIT1, AHNAK, UBE2L6, MRTFA, S100A9, NOL6, AGRN, PDGFRA, DHX8, IL23A, SPHK1, BMP6, RFTN1, FOSL1, IFIT2, ANKRD1, OAS1,
AIM2, NEURL3, IGFBP5, RGS1, KCNA3, CASZ1, TNFSF15, OAS3, MGLL, ARRDC4, DDX60, TRIM67, PHLDA1, PLAU, NFKBIZ, RASGRP3, SPTB, IL15RA, EPHA2, COLEC11, IER5, SEMA4A, CACHD1, JUN, SEMA3C,
ADGRG1, NRP1, ITGB3, RGS9BP, LTBP3, VEGFA, CDC42EP2, BCL2A1, PDPK1, KDM6B, PKP1, LAMC2, SLAMF1, PDE4DIP, TBX15, GEM, RRAD, TIMP3, SLC1A3, BATF2, ZNF697, LRIG1

Transcription factor: ETV3L (ETS variant transcription factor 3 like)
